Organism: Mus musculus (genes given as human orthologs)
Source: Harmonizome dataset MPO Gene-Phenotype Associations
Set type: phenotype
Association: gene-phenotype associations from phenotyping studies of knockout mice
Measurement: association by various assays depending on phenotype

Genes (917):
FTO, CD151, DSG4, PARG, IL33, NPC1, C3AR1, IRF1, BMP5, TBX21, NEIL1, MYD88, POLB, C4A, NOS3, PTGES, CIITA, ABCB4, GGT5, PSTPIP2, FLG, LTB4R2, ICOSLG, RELB, SIGLEC8,
GPSM3, SLC3A1, TRPM4, LILRB4, SGCA, IFNG, DCN, CD200, HAVCR1, CAMP, FUT7, SHARPIN, RBL1, SMAD3, MET, NR1H3, FPR2, C1GALT1, SLC30A4, NLRP12, TNIP1, MMP1, PLAT, TRPV3, NFKBIA,
ANK1, SLC7A9, IL12RB2, ENPP2, CFB, DIAPH1, TIA1, SCTR, TMEM79, DST, F2RL1, EYA4, SSBP2, BBS12, TRPV1, MATN3, KMT2E, LRRK2, CACNA1C, CLEC7A, TLR8, ICAM1, APBA3, AK7, KCNE3,
F2R, PTX3, SELE, SMAD9, CROCC, GPX1, JAK1, NTAN1, HMOX1, CREB3L3, GLIS2, ZAP70, CD72, GNAS, STAT6, SYCN, CYTL1, TGM2, SIRT6, SMG1, LECT2, FOS, HYAL1, FFAR2, DUSP2,
TDRD7, WRN, AGR2, STK36, MPZL3, EEF1A2, LTA4H, ADAMTS5, LPAR2, EDA, PIAS1, A4GNT, PIP5K1B, COX4I2, ST6GAL1, ZC3H12A, CCL1, BIN3, IKZF1, TAX1BP1, COL11A1, WAS, COL13A1, FGR, NCF1,
GNAI2, SERPINB4, IL17F, TLR4, CXCR3, LUM, GPC3, NR2C2, MFGE8, TIPARP, ALOX5AP, C1QA, SIRT7, RGS3, UBE2N, HPS1, TRPM7, GIMAP1-GIMAP5, PDSS2, NCKAP1L, SLPI, SPTA1, PARP1, PSAP, CUX1,
IL4R, POSTN, GLMP, CCR1, TRIP10, S100A9, FCGR2B, CHRNA3, MECOM, PLIN2, SH3PXD2B, FCGR3A, MTA2, TP53, NR1H4, FAIM, CEBPE, PLCG2, RNF128, CYS1, F3, BLMH, IKBKG, ARL3, DNAH5,
HTR3A, VIP, SIAE, PLA2G10, TNFSF15, SFTPA1, CMKLR1, RASSF5, PTGES2, ENPP1, TTN, KIF1C, CLCA1, ITGB2, RO60, NDST2, MDK, IL10RA, ABCG1, GRHPR, OSMR, SIRT3, CCR6, TGFA, BPIFA1,
GOLM1, PIK3CG, AOC3, COMMD3-BMI1, KRT8, RUNX3, GPR34, AIF1, SOD3, TIMP1, MIR140, MMP9, PRG2, CD207, SYT7, BSG, DKC1, RASGRP4, IL33R, TNFAIP6, RIOX2, TICAM1, LIG4, TNFAIP3, CDKN1A,
EFS, NSMAF, TSLP, IL17RB, SLC37A4, CARD11, MME, MMP10, BDKRB1, TLR2, LEPR, SELP, TBC1D23, FBXO11, SPARC, CD33, STX2, PELI1, MIR155, ACKR3, SERPINC1, CFH, ADM, THBS1, IRAK3,
E2F2, CD300LF, IGFBP1, B2M, PAPSS2, FOXN1, IDUA, FBN1, TGFB1, HR, CXCL9, TKTL1, TMPRSS2, IL6ST, CD28, CD74, FADS2, LAT2, MT-CO1, ACE, SIRT1, ELANE, ZNF148, IL5, REL,
MYH9, IL17RA, PLA2G5, AQP3, LIF, XDH, FCGR2A, PLAU, ITGB7, INS, TLR5, NLRP10, KSR1, SCARF1, FOXO3, EPHB6, GCA, STIM1, IL10, IRAK2, IRAK4, CD276, LAMC2, CCL5, PRKDC,
AGPAT2, MIF, IL17RE, CCR4, GNB1L, BCL6, PPARG, EIF2AK2, GATA5, ICOS, CSTB, PRKCD, PLAUR, PTPN6, COL9A1, MMP3, PROX1, PAX6, MGAT5, KCNA1, FCER2, CTSB, IL6R, MMP8, OMA1,
KCNJ8, TP73, IL20RB, LRIG2, RELA, FERMT1, ANKRD2, GAST, FCER1A, PFDN1, NPY1R, CASR, GADD45G, ITGB6, JAK3, STIP1, IL34, GSTZ1, MYH4, MBTPS1, LIPA, INPP5D, IGHG1, TLR9, CD109,
CHSY1, NIPBL, ATP7A, CPB2, FGFR1, SPTB, GPR15, FOXP3, SIGIRR, ACOX1, TP53INP1, CISH, LY96, HYDIN, MAVS, BIRC3, PTPN22, ECM1, PTGER3, SYNE1, ANXA7, LAMA2, IL3, TYK2, SUMF1,
DUSP10, ALMS1, TIMP3, TPSAB1, INHA, ID3, SLC9A4, MGAT2, MAPKAPK2, TFF3, ORAI1, RABGEF1, STXBP2, SGPL1, ACOT11, TYROBP, MIR122, ADAM8, HNRNPD, CTNNB1, CHD2, ELOVL3, SYVN1, KIF27, CHD7,
CRLF2, F2, UOX, ATF3, TRADD, TNFSF4, MMP2, HRH1, TNFRSF14, TNFRSF13B, IL13, MAP3K8, HSPB1, IL1RN, IFNGR2, RORA, NLRX1, LARGE1, PTPN2, GAB2, PTGDR2, MUC2, IFNAR1, SPP1, EBI3,
SLC22A4, MGAT5B, SUV39H1, PTAFR, PGLYRP3, MARK2, PLA2R1, TIPE2, CYSLTR1, TLR3, PTGIR, KITLG, ARHGDIA, SEMA4A, ESR2, SLC2A9, SLC26A1, TACR1, OSTM1, CXCL6, CLIC4, CEBPA, BMAL1, SH2D1A, GADD45A,
APOA4, IKZF3, CBY1, PRKAR1B, RAG2, BAG4, PGR, SCP2, MMP14, RUNX1, MAT1A, CYLD, TRPM2, CEBPD, LGALS3, P2RX7, FIGN, TGIF1, GPR132, RIPK3, EGR1, C8orf44-SGK3, IL1B, CR1L, MAP3K1,
LTBP4, DSG3, B3GNT6, COMP, IL6, KIT, IFNB1, PLA2G2D, EPHA1, APOE, IL21R, PXDN, APCS, DMD, OTC, RC3H1, TRPA1, ITGAM, CYBA, CX3CR1, IL18, SLC2A4, RGS13, VDR, SLC39A5,
CD14, NFKBID, SNAI2, CAV1, UNC93B1, LYN, GIT2, DUSP1, USP18, CRH, RASA1, RCAN1, PTGER4, CD69, PGLYRP1, TIGAR, TNFSF14, TNS2, PECAM1, DSC1, FES, CD40, TOMM5, FAS, LAMB2,
ADAM17, MEP1B, FASLG, NRTN, MMUT, ABCC1, EREG, CBFA2T2, NCOA3, TET2, ITGB3, NCOA5, ARIH2, NLRP6, SLC9A2, IL17A, CCL3L3, CD83, PHYH, SOX2, EPCAM, IL2RB, ANXA1, BID, LEP,
PLG, CTSE, TRPV5, CTLA4, BGN, ACKR2, DPCD, UBE3B, CCKBR, PKHD1, MC3R, IFNGR1, PCSK1, TNFRSF1B, MEFV, CERS6, TREML1, TNFRSF4, C5AR2, MS4A2, PIK3CD, NFE2L2, MAP3K14, TINF2, TRAFD1,
NEDD4L, RHOH, CHUK, SOCS3, PLA2G3, FCGR1A, FYN, GPRC5A, ISL1, PTK2B, CLEC4E, NAGLU, GCNT1, SERPINE1, TNF, ESR1, IRF2, ELF4, GFI1, IL17RC, IL23A, ERRFI1, E2F1, PTGS2, PTGDR,
CCRL2, PIP, MARCO, PTGS1, MTSS1, ITGAL, HABP2, CD81, IL22RA2, CLPP, NLRP3, NOS1, ALOX15, SGCB, CACNA2D2, RAD23B, CLU, SYK, CTSS, HLA-A, FKBP11, SFTPD, WDR1, MERTK, MC4R,
BRCA1, BCL2A1, HIC1, PRF1, ZFP36, IL31RA, MAF, EDNRB, ENTPD5, LTB, PAX7, PGM3, JUND, NFIL3, MTUS1, CRIM1, PGF, CD274, PROC, LBP, ACAN, RAPGEF3, LIMK2, BCL2L11, LAPTM5,
TBX1, FAH, TBK1, SCARA5, TREX1, PGLYRP2, CCL13, MMP19, STAT3, CCL17, LGALS3BP, RORC, SLC19A3, HRH4, TNFSF13, PDCD1LG2, MTAP, IDO2, MIR223, TERF2IP, STAT1, MSH2, PPT1, IL36RN, IL2RG,
IL10RB, GCNT3, C3, RPL22, E2F3, PHEX, GDNF, ADORA2B, LTB4R, GFUS, CSF2, KERA, RGS16, PRKCG, S1PR3, AGT, PKD1, APEX1, ATG16L1, PEX7, LITAF, ACVR1, GSTK1, RASGRP1, GALC,
TK1, PTPRN, MEN1, RHBDD3, DMBT1, PPM1D, IL9, TOP3B, TRAF4, SRXN1, LAT, SCD, E2F4, TP63, MILR1, SPDEF, BMP8A, IL12A, SELL, PRDX3, MST1, CORO1A, SLC12A1, CASP4, RPL38,
ALOX5, BCR, LTC4S, SRC, CASP3, TSC22D3, CD38, YIPF6, TTLL1, PPARA, TBXA2R, NDFIP1, A2M, SPEF2, C1QTNF3, SFTPC, IGHM, ABL1, CFP, TNFRSF9, TANK, BLOC1S6, B4GALT1, SOCS1, ABCC4,
AQP12A, MEP1A, NOTCH1, CXCR2, NFKB2, LORICRIN, PILRA, KLF15, MPO, PDCD1, GAD2, IL13RA2, CPN1, ATF2, LGR4, CTSV, OLFM4, COL4A3, TNFRSF1A, PKN1, PPARD, AKAP12, OCLN, NFAT5, PYCARD,
HEXB, AIMP1, GSN, NOS2, IL25, DNASE1, SSTR4, CEBPB, REN, NPAS3, GNA11, TOM1L2, SERPINA6, SOCS2, CLEC5A, IKBKE, ASH1L, CYBB, HPGDS, AIRE, PPIA, CUZD1, IL2RA, HSPG2, HCK,
HLA-DMA, DDIT3, SASH3, NR5A2, CD1D, ULK4, LGALS9B, CCR7, GUCY1B1, CSF2RB, RAG1, ARRB2, PDX1, COL1A1, ADORA3, STAT4, LTA, GPX7, VIPR2, ANXA5, IL1R1, PKP3, GADD45B, APP, IL2,
APRT, SDC1, CD4, BMX, PGLYRP4, SALL4, ABCA1, SH3BP2, NPHP3, PSIP1, CCR2, TRIM21, TRAF3IP2, LHCGR, PTGDS, AMPD3, LDLR, NFKBIZ, ARID5B, WWTR1, NFKBIB, CD36, ALS2, CASP12, ACKR1,
LYST, GJA1, MUC5B, JAM3, IL22, LTBP3, IL27RA, ROCK1, USP25, IL15, CCR5, ERN2, WDR83, TUSC2, CPA3, NOD2, TNFSF10, CYSLTR2, MAN2A1, HOXA5, GNE, CLEC4G, IL12B, NLRC3, PLA2G4A,
CD44, IL4, RIGI, IDO1, IER3, FMOD, SPHK1, MMP7, CXCL10, MST1R, TBXAS1, BTK, TTC7A, COL4A5, CBS, TNS1, PTGER1, UACA, PIK3C2A, CLEC4D, SERPINB1, F11R, IL27, NFKB1, WT1,
THBD, HLA-DQB1, ANKH, VAMP8, LYZ, TPX2, AHR, SMTN, MFSD8, CFTR, SEC23B, PTPRC, FCER1G, XCL1, RETNLB, DTX1, INHBB

Gene set: abnormal inflammatory response
Any anomaly of the inflammatory response, a response to injury or infection characterized by local vasodilation, extravasation of plasma into intercellular spaces and accumulation of white blood cells and macrophages. (Human Phenotype Ontology, HP_0012647)
Link: http://www.informatics.jax.org/searches/Phat.cgi?id=MP:0001845
